Organism: Homo sapiens
Source: Harmonizome dataset NURSA Protein Complexes
Set type: protein complex
Association: protein-protein complex associations by identification of protein in complex recovered using IP-MS
Measurement: protein complex by immuno-precipitation followed by mass spectrometry

Genes (160):
ACTC1, ACTL6A, ACTR5, ACTR8, AFDN, AMBRA1, ANLN, APC, ARID1A, ATAD5, ATXN2L, BCL7C, BICRA, BRD2, BRD4, BRDT, CALML3, CCAR2, CCDC6, CCNT1, CCNT2, CCT2, CCT4, CDC5L, CDK19,
CDK9, CEP152, COIL, CREBBP, CSTA, CUL1, DCD, DDIT4, DDX17, DDX19A, DDX5, DKC1, DMXL1, DNPEP, DSP, EIF4A2, ELOA, EP300, FBXO11, FHL3, FUS, GP5, GTF2I, HCFC1, HLTF,
HNRNPK, HNRNPU, HSP90AB1, HSPA1B, HSPA1L, HSPA5, HSPA6, HSPA8, INO80, INO80E, KCTD3, KIF22, KIF23, KIFC1, KMT2A, LENG8, LMNA, MACROH2A2, MAD1L1, MATR3, MED1, MED12, MED13, MED13L, MED14,
MED15, MED16, MED17, MED23, MED24, MED25, MED27, MED29, MED4, MED8, MEF2A, MEF2D, MTA2, MTREX, NAT10, NFRKB, NOLC1, NONO, NSD3, NUMA1, OBSCN, PCBP2, PCID2, PKP3, PNO1,
POLR1A, POLR1B, PPP1CB, PPP1R26, PRPF40A, PRPF8, PTBP1, PUF60, PWWP2B, RACGAP1, RAI14, RANBP2, RAVER1, RBM15, RBM39, RFC1, RFC2, RFC3, RFC4, RNF146, RPS27A, RUVBL1, RUVBL2, S100A9, SCAF4,
SEC13, SEC31A, SERPINB13, SERPINB3, SERPINB4, SFPQ, SMARCA4, SMARCC1, SMARCC2, SMARCD1, SNRNP200, SP1, SRRM2, STK3, STK4, TACC2, TAF10, TAF15, TAF5, TAF6, TARDBP, TCOF1, TFPT, TOP1, TOP2A,
TOP2B, TRIM3, TUBA1B, TUBA3E, TUBB, UBE2S, UCHL5, ZFC3H1, ZMYND8, ZNF185

Gene list: BL1213 (AURKC)
